Organism: Nakaseomyces glabratus CBS 138
Source: Gene Ontology annotations
Aspect: biological process
Evidence codes: IEA electronic annotation

Genes annotated directly (2):
- CAGL0B02794g: acts upstream of or within, IEA
- CAGL0I04444g: acts upstream of or within, IEA

Further genes annotated to more specific terms (16):
- ATP2 (F1F0 ATP synthase subunit beta)
- CAGL0M13277g
- CAGL0H02893g
- APT1 (adenine phosphoribosyltransferase APT1)
- ATP6
- ATP16 (F1F0 ATP synthase subunit delta)
- ATP8
- ATP9
- CAGL0M00484g
- CAGL0G07425g
- CAGL0A03366g
- CAGL0K04499g
- CAGL0K05027g
- CAGL0D03168g
- CAGL0H07887g
- ADE2 (phosphoribosylaminoimidazole carboxylase ADE2)

GO term: purine ribonucleotide biosynthetic process
The chemical reactions and pathways resulting in the formation of a purine ribonucleotide, a compound consisting of ribonucleoside (a purine base linked to a ribose sugar) esterified with a phosphate group at either the 3' or 5'-hydroxyl group of the sugar.
Identifier: GO:0009152
Synonyms: purine ribonucleotide anabolism; purine ribonucleotide biosynthesis; purine ribonucleotide formation; purine ribonucleotide synthesis
Parent terms: is a purine nucleotide biosynthetic process; is a purine ribonucleotide metabolic process; is a ribonucleotide biosynthetic process
Child terms with annotated genes: AMP biosynthetic process (3); cAMP biosynthetic process (1); GMP biosynthetic process (1); GTP biosynthetic process (1); IMP biosynthetic process (6); ATP biosynthetic process (5); purine ribonucleotide salvage (4)
